Organism: Homo sapiens
Source: miEAA, miRTarBase mature

microRNAs (40):
- hsa-miR-1976
- hsa-miR-6780a-5p
- hsa-miR-619-5p
- hsa-miR-6727-3p
- hsa-miR-3689a-3p
- hsa-miR-4722-3p
- hsa-miR-1273h-5p
- hsa-miR-6504-3p
- hsa-miR-6086
- hsa-miR-562
- hsa-miR-3689b-3p
- hsa-miR-4728-5p
- hsa-miR-6779-5p
- hsa-miR-4252
- hsa-miR-4537
- hsa-miR-6883-5p
- hsa-miR-6785-5p
- hsa-miR-658
- hsa-miR-6747-3p
- hsa-miR-149-3p
- hsa-miR-3192-5p
- hsa-miR-377-5p
- hsa-miR-30b-3p
- hsa-miR-6506-5p
- hsa-miR-3689c
- hsa-miR-4793-3p
- hsa-miR-7851-3p
- hsa-miR-7106-5p
- hsa-miR-25-5p
- hsa-miR-6799-5p
- hsa-miR-6516-5p
- hsa-miR-5089-5p
- hsa-miR-5186
- hsa-miR-4279
- hsa-miR-5697
- hsa-miR-5695
- hsa-miR-490-3p
- hsa-miR-6499-3p
- hsa-miR-3691-3p
- hsa-miR-455-3p

microRNA set: C11orf98
